Organism: Caenorhabditis elegans
Source: WormEnrichr library Coexpression Predicted GO Biological Process 2018
Set type: genes predicted for the term from their co-expression with genes already linked to it

Genes (174):
cyc-2.2, AC3.5, tag-329, cpz-2, mps-3, C34B2.3, cept-1, oatr-1, tdo-2, kcc-1, lipl-5, asb-2, nhx-8, vha-20, mrp-3, Y116A8C.24, bre-1, C26B9.5, daf-22, amt-4, hgo-1, aagr-1, aldo-1, T26E3.6, F33D11.7,
dhs-28, Y7A5A.1, T15B12.2, K07A3.3, H05L14.1, ile-2, C05C12.1, Y38F2AR.12, aat-6, nspg-6, W03D8.8, Y43F8B.19, Y51A2D.8, acox-1.6, abhd-3.2, mab-3, R08F11.1, inx-16, B0303.11, pcp-3, elo-8, F41G3.5, Y32F6B.1, pyk-2, spe-8,
zipt-2.1, wht-8, F32H5.1, gas-1, C14A4.13, gta-1, asp-3, C08F8.6, C26C6.9, pcp-4, haf-4, nhr-80, catp-5, mans-2, spon-1, vha-6, hpd-1, F38E1.3, lgmn-1, spl-1, cbl-1, dnj-7, mca-1, fat-6, Y32F6A.4,
Y38H8A.4, kynu-1, pmt-2, ZK354.2, C14B9.2, Y71G12B.27, wht-5, spe-12, adt-2, Y51A2D.1, cdf-2, T25B9.4, vglu-2, ctsa-3.1, Y39G8C.2, K12H4.7, spe-4, aman-3, asp-1, pcp-2, gba-1, F17E9.3, gcp-2.1, gpd-3, cpr-5,
K07E3.4, F56F10.1, ctsa-1.2, pbo-4, fshr-1, F35C8.5, C55B7.10, trf-1, F36H12.9, nhx-2, ctsa-2, C14H10.3, mboa-6, C31H5.6, F32B4.2, ctl-2, tmem-135, snf-2, pkd-2, F25F2.1, gbh-2, C45E5.1, pcp-1, phy-2, slc-36.2,
K11C4.1, gst-42, bas-1, C27A7.5, cpz-1, cbs-1, haf-9, asg-2, T16G12.1, dhcr-24, cpr-4, abt-4, ZK550.6, B0207.7, ZC581.2, got-1.2, gcy-12, T04B8.5, lov-1, C01B10.3, ZK354.6, asp-2, pgp-3, hyl-2, asp-5,
dpyd-1, C14C10.1, csq-1, nkb-2, C50F4.10, scrm-6, cpna-1, smp-2, him-4, sgk-1, catp-7, R102.4, gly-5, abt-2, apy-1, dhhc-12, Y62E10A.13, rhr-1, moe-3, strt-10, cnnm-2, C38H2.2, sid-2, M05D6.1

Gene list: positive regulation of peptidase activity (GO:0010952)
